Transcription factor: HEY1 (hes related family bHLH transcription factor with YRPW motif 1)
Species: Homo sapiens
Database: DoRothEA, low-confidence levels D and E
Confidence scale: A (highest, curated) to E (lowest, predicted from motifs or co-expression)

Confidence E, negative mode of regulation (6):
ACTA2, BMP2, GATA4, GATA6, KDR, PROX1

Confidence E, positive mode of regulation (416):
PCCB, MKRN1, FBXW5, NBEA, F8, FLT1, TAMALIN, LRRC8C, ACAA1, ATP2A2, TM4SF18, SOX18, VIP, AQP2, RPL29, GALNT12, DIPK1B, MC5R, ARMH3, ENTPD3, RPEL1, EXOG, ERN2, LRRC23, THSD7A,
ITGA6, ARL15, MFAP3L, VEGFC, FASN, ADGRL4, SHE, ATN1, PRUNE2, PTPRB, SIAH1, NRN1, GJA4, NPDC1, TFR2, DHRS4L2, MRAS, PPP2R2C, PRTN3, RAMP3, ROBO4, EFNB2, RBM24, CCM2L, LIFR,
SLC38A11, PLCG2, CBR3, TRAPPC9, SLC1A5, SMAD7, FAM120C, STAT5A, HEPACAM, P3H2, ZNF22, CRYBB3, ITGA7, NBPF3, RNF216, PRR7, DOCK4, JMJD1C, TSPAN13, RHBDF2, ZIM3, GLDN, PDGFB, TMEM204, EMID1,
ADRA2B, OR6C1, PODXL, HES5, CLEC3B, ZNF683, ELMO1, MYD88, CDH24, CDH6, PIF1, TCF4, MYOCD, OLFM1, JMY, GJA5, EOGT, ST6GALNAC3, GIP, MACROH2A1, PEAR1, CHID1, TRPM2, CLTCL1, ZNRF2,
ABCB1, LSG1, INSR, C14orf93, CPLX1, RELL1, SLC35G2, CD36, CHLSN, SLCO2A1, IGFBP3, FGF12, ABHD8, FPR2, TFEB, SEMA6B, PTCD3, LARP6, CASTOR3P, LMAN2L, MGST2, CHTOP, SUGP1, RBM3, DYNC2I2,
SMAD6, GNG11, KLK12, MLLT3, LDB2, CORO2A, TOP3A, ADCY4, VARS2, POLE4, ADGRF5, MECOM, SH3BP2, TRIM64, PARVB, TTLL12, TRAPPC11, TEK, HECW2, VWF, ARHGAP29, FRMD3, NHERF2, COX4I2, NKAIN2,
ELFN1, SUOX, SLC17A5, SYT3, DPM2, CABLES1, VPS16, NOTCH4, PREX2, FCGBP, KIF26A, TMCC3, FRMD8, HMGCL, CMTM8, IL31, ABR, USP36, TRIM74, GMFG, CTTNBP2NL, POM121L12, CALCRL, EN2, ATOH8,
ACAD8, NOSTRIN, SLC30A3, SUGP2, PIK3R4, ZNF197, CRYBB1, NSMF, MYCT1, TNFRSF8, GPT2, UCKL1, AIF1L, ADAP1, MAPKAPK3, ELAC1, CLDN3, TCP11, CDH5, TAL1, ICAM5, TYRP1, INPP5B, CENPM, PPP1R16A,
GRK4, CASP8, TICAM1, KIF17, PLA2G10, CACNA1B, TDRD10, STEAP2, ADNP2, AVPR2, C16orf96, TSPAN7, RASGRF2, PRSS50, KHSRP, GPI, CAVIN2, PSAPL1, CCDC57, RAB3IL1, EIF1AX, NID1, SGK2, NET1, PLIN3,
DGKB, TRAP1, IKZF4, ENG, WDR19, FAM162B, CFTR, CLEC1A, TYSND1, DNMBP, RAB8A, GALNT15, CBS, NPTXR, INO80C, POLR3H, IL16, ZDHHC8, PLET1, SPARC, ZIK1, CLIC5, RAMP2, COL2A1, S1PR1,
CRIP2, EHMT1, SPAAR, ZNF254, PCMTD1, CACUL1, TLE5, EIF3CL, TMC7, HEY2, SMPDL3B, MUC6, OR1F1, MS4A5, ZFYVE21, ACOT9, GALNT13, GALNT18, CLEC14A, MCTP1, RBM38, COXFA4L2, PALMD, SELENOO, ICAM2,
GPRC5C, KRTCAP3, ADAM11, ZZEF1, STMN1, CIART, TINAGL1, PPP2R3B, NES, ZMYM6, PKIB, CAPN1, L3MBTL1, EMCN, PIK3R3, SMAD9, PRDM15, FZD4, BTNL9, MEI1, CBFA2T3, SEMA3G, USHBP1, TDRP, CPEB1,
BMP6, TIMM29, MPC1L, PRUNE1, KCNJ8, NOP14, PRDM16, CLIP1, EBF3, PFN1, WNK3, CCDC68, SDS, C1orf198, SNTG2, PHLPP2, KATNA1, PDK2, CYB5R3, ALDH1L1, SOX17, GYPB, NALF1, NOL4L, MFN1,
ESAM, LRRC70, MAPK8, C2CD2, JAG2, EPAS1, PLD6, DBN1, KCNAB1, EGFL7, GYPE, TCIM, GYPA, RPGRIP1, HBEGF, CARHSP1, SH3BGRL2, CYYR1, LRRC1, BCAM, ZNF875, SERPINB6, GRAP2, ZNF585B, CDC23,
SENP1, GARRE1, KIAA0930, VIM, SMAD4, EFHD1, PPP1CA, SPEG, RAPGEF3, BRSK2, RAPGEF4, RBP7, IFIT3, EVI5L, ABLIM3, NEDD9, ZMYND11, RGS9, FHL1, ABCG5, GJC1, ALDH5A1, DNAJC15, LPAR2, HLX,
ZNF33B, POMT1, CD34, BICRA, SYNJ2, CD300LG, SLC16A3, USP11, ABI2, DNPEP, FGR, SSUH2, SIRT2, CBARP, SYNGAP1, CHMP2A, STRC, SARS2, MARS1, UTS2, DAGLB, GTF3A, TTLL7, CA8, SHANK3,
SLFN14, SLC2A7, OCLN, IRF4, ZP3, USP46, TIE1, RGCC, SDE2, ZNF341, MAPK3, NGLY1, FLT4, FGD1, SEPTIN4, TSC22D1
